phosphocholine phosphatase activity
Danio rerio, Gene Ontology annotations

Catalysis of the reaction: phosphocholine + H2O = choline + phosphate.

Identifier: GO:0052731
Parent terms: is a phosphatase activity
Aspect: molecular function
Evidence codes: IBA biological aspect of ancestor; IEA electronic annotation; ISS sequence or structural similarity

Genes annotated directly (1):
- phospho1 (phosphoethanolamine/phosphocholine phosphatase 1): enables, ISS; IBA; IEA
